Organism: Homo sapiens
Source: MSigDB 2026.2.Hs, GO biological process

Members (8):
ATF2, TGFBR2, ITK, PRDM1, ZBTB16, ZNF683, ZBTB7B, TOX

Gene set: GOBP_NK_T_CELL_DIFFERENTIATION
NK T cell differentiation
Exact source: GO:0001865
